Organism: Homo sapiens
Source: Harmonizome dataset HMDB Metabolites of Enzymes
Set type: metabolite
Association: protein-metabolite associations by manual literature curation
Measurement: association by literature curation

Genes (34):
- DGAT2 (diacylglycerol O-acyltransferase 2)
- MGLL (monoglyceride lipase)
- PNPLA4 (patatin like domain 4, phospholipase and triacylglycerol lipase)
- LIPG (lipase G, endothelial type)
- LIPC (lipase C, hepatic type)
- CPT1A (carnitine palmitoyltransferase 1A)
- APOC3 (apolipoprotein C3)
- APOB (apolipoprotein B)
- PNLIPRP2 (pancreatic lipase related protein 2 (gene/pseudogene))
- MOGAT3 (monoacylglycerol O-acyltransferase 3)
- PLB1 (phospholipase B1)
- MOGAT1 (monoacylglycerol O-acyltransferase 1)
- APOE (apolipoprotein E)
- LIPE (lipase E, hormone sensitive type)
- APOA1 (apolipoprotein A1)
- CPT1B (carnitine palmitoyltransferase 1B)
- P4HB (prolyl 4-hydroxylase subunit beta)
- CEL (carboxyl ester lipase)
- PNLIP (pancreatic lipase)
- MOGAT2 (monoacylglycerol O-acyltransferase 2)
- DGAT1 (diacylglycerol O-acyltransferase 1)
- MTTP (microsomal triglyceride transfer protein)
- APOA4 (apolipoprotein A4)
- LIPA (lipase A, lysosomal acid type)
- PNLIPRP1 (pancreatic lipase related protein 1)
- CETP (cholesteryl ester transfer protein)
- CES1 (carboxylesterase 1)
- CPT2 (carnitine palmitoyltransferase 2)
- PNPLA3 (patatin like domain 3, 1-acylglycerol-3-phosphate O-acyltransferase)
- LIPF (lipase F, gastric type)
- CD36 (CD36 molecule (CD36 blood group))
- LPL (lipoprotein lipase)
- APOA5 (apolipoprotein A5)
- SLC27A1 (solute carrier family 27 member 1)

Set: TG(20:3n6/22:6(4Z,7Z,10Z,13Z,16Z,19Z)/22:5(4Z,7Z,10Z,13Z,16Z))
Link: http://www.hmdb.ca/metabolites/HMDB53993
